Hearing difficulty/problems 2247 1
Homo sapiens, Enrichr library UK Biobank GWAS v1

Set type: genes mapped to variants associated with a trait
Resource: https://www.ukbiobank.ac.uk/tag/gwas/

Genes (47):
- MAPK6 (mitogen-activated protein kinase 6)
- MAST2 (microtubule associated serine/threonine kinase 2)
- CTBP2 (C-terminal binding protein 2)
- AHRR (aryl hydrocarbon receptor repressor)
- TYR (tyrosinase)
- PTK2 (protein tyrosine kinase 2)
- ARID5B (AT-rich interaction domain 5B)
- GRM5 (glutamate metabotropic receptor 5)
- ZNF318 (zinc finger protein 318)
- MMP2 (matrix metallopeptidase 2)
- TUB (TUB bipartite transcription factor)
- SPTBN1 (spectrin beta, non-erythrocytic 1)
- FARP1 (FERM, ARH/RhoGEF and pleckstrin domain protein 1)
- LMO7 (LIM domain 7)
- KLHDC7B (kelch domain containing 7B)
- SH3KBP1 (SH3 domain containing kinase binding protein 1)
- SLC22A7 (solute carrier family 22 member 7)
- LMX1A (LIM homeobox transcription factor 1 alpha)
- ARHGEF28 (Rho guanine nucleotide exchange factor 28)
- CLRN2 (clarin 2)
- HLA-DQA1 (major histocompatibility complex, class II, DQ alpha 1)
- NPLOC4 (NPL4 homolog, ubiquitin recognition factor)
- TBL2 (transducin beta like 2)
- HLA-DQA2 (major histocompatibility complex, class II, DQ alpha 2)
- NID2 (nidogen 2)
- DNAAF9 (dynein axonemal assembly factor 9)
- EYA4 (EYA transcriptional coactivator and phosphatase 4)
- KLF7 (KLF transcription factor 7)
- HLA-B (major histocompatibility complex, class I, B)
- CCDC68 (coiled-coil domain containing 68)
- GTF2H5 (general transcription factor IIH subunit 5)
- PHLDB1 (pleckstrin homology like domain family B member 1)
- TRIOBP (TRIO and F-actin binding protein)
- MMAB (metabolism of cobalamin associated B)
- CDH23 (cadherin related 23)
- ATP11B (ATPase phospholipid transporting 11B (putative))
- ILDR1 (immunoglobulin like domain containing receptor 1)
- LRRC17 (leucine rich repeat containing 17)
- TMEM213 (transmembrane protein 213)
- TMPRSS9 (transmembrane serine protease 9)
- GRB10 (growth factor receptor bound protein 10)
- IQCJ-SCHIP1 (IQCJ-SCHIP1 readthrough)
- NUDT12 (nudix hydrolase 12)
- ABLIM3 (actin binding LIM protein family member 3)
- SYNJ2 (synaptojanin 2)
- SLC26A5 (solute carrier family 26 member 5)
- UBE3B (ubiquitin protein ligase E3B)
